Organism: Homo sapiens
Source: Harmonizome dataset GDSC Cell Line Gene Expression Profiles
Set type: cell line
Association: gene-cell line associations by differential expression of gene across cell lines
Measurement: gene expression by microarray

High expression (175):
TAF10, PEX16, PSMD13, EIF3G, PDCD2, FARSA, PSMB1, EIF4A1, PTTG1, ZBTB22, CLPB, ARFIP2, NHP2, TNIP1, ZNRD2, PTTG3P, TFDP3, GLB1L, TMEM132A, PIN1, TRAPPC4, TBL3, SRPRA, CCDC85B, SOD2,
PDLIM7, KIF20A, ERCC6, CLPP, RASIP1, PLSCR3, ATG7, GNL1, ZPR1, GGCX, RUVBL2, VAMP2, MRPL33, SAR1B, NELFE, FXR2, TIMM10, RIC8A, FBXL8, GCDH, TICAM1, MMP24, TIE1, TFPT, UBE3B,
B4GALT7, CDC20, NDUFA2, SKIC2, SNHG3, RING1, INTS5, CIAO1, HARS1, ARF3, DXO, MAGEC1, CLEC1B, HCFC1R1, TSG101, ADAMTS6, KCNC2, NOC2L, BABAM2, MEA1, ANKHD1, MRPS16, THG1L, CSF2, IL1B,
CTAG2, TMEM158, FAM13C, ADGRL4, COA4, CEP250, RNF17, MC5R, POU4F3, TNR, TRIM27, UQCRQ, TCP11L1, USP4, BAG6, LUZP1, SPANXC, VPS37C, INSRR, BRD8, PRPF8, RRP8, CD5L, LAS1L, SRY,
MMP3, PRIM2, COLEC10, NUP43, AOX1, CSF3, EML3, TFB1M, AP2S1, PHF1, IPO7, TRPC4, PPP1R14B, MTCH1, DFFA, ABCF1, PFAS, SART1, SHBG, MAGEC2, GYPA, TRIO, SIGLEC15, GREM1, RPL26L1,
MMP1, NOP16, PPP4R4, TUBA3C, IL6, NMT1, AGPAT4, ACE, HEMK1, EIF6, PAX3, HMBS, PDE10A, CLCA3P, MAGEA10, MAGEA11, MON1B, GEMIN4, GANAB, NRIP3, SLC25A22, TAAR2, TMED1, RNASEH2A, CUL7,
TFCP2, OR3A1, MSN, AASS, TRPV5, STARD8, GSPT1, INTS1, TPCN1, AKAP10, RFX1, TRMT112, PNPLA2, PTCH2, COX7A2, CXCL8, PSMD2, POLR2E, TMCO6, SLC35H1, COL5A2, PSRC1, CD68, PA2G4, UCN

Low expression (102):
SH3BGRL3, CNOT4, BLOC1S1, TRPM3, SH3YL1, POLR1F, VPS4B, ZNF180, ABCA11P, KRIT1, POLR2J2, SIGLEC6, RNF38, THOC1, ZNF273, NDUFA5, THAP1, MAP3K15, TUBGCP5, ZBED4, ZNF107, DLD, DNM3, XKR8, ZNF654,
XIAP, ELP3, ZNF675, NEURL1, PAIP1, ATP9B, ZNF236, NEK11, UTP14C, SMARCA5, OFD1, APPL2, RP2, SGPP1, PFKFB2, CLPX, PHKA2, IDH1, CLOCK, JAG2, DIP, LDB3, ZFR, HNRNPH3, SEC61A2,
SLC17A7, MAOA, AGL, HERC3, SON, NME3, NUP54, GET1, DNAJA1, FAM3C, KDM5C, TYW1, ZNF84, MRPS6, PILRB, PSMC1, MCF2L, TBC1D19, RHOD, CCDC40, SLC19A2, RABGAP1L, PRR5, TSNAXIP1, ARIH1,
FMO4, SYCP2, VWA1, CECR7, STAU2, RASSF3, ALDH5A1, CASP3, PHKA1, TRAPPC2, ARID4B, GTF2A1, TOR3A, KDM6A, DENND4C, NFYB, RBM8A, RAB3GAP2, RFPL3, PCSK1N, MTERF3, DMTF1, NHEJ1, RRP15, LSM8,
RINT1, PSPH

Gene list: GCT
A Giant Cell Tumor (GCT) cell line derived from a human fibrous histiocytoma lung metastasis (Experimental Factor Ontology, EFO_0002182)
